Organism: Rattus norvegicus
Source: Rat Genome Database disease ontology annotations
Evidence codes: ISO sequence orthology; ISS sequence or structural similarity

Genes annotated directly (2):
- Ar (androgen receptor): ISO from ClinVar PMID:17970778
- Cyp19a1 (cytochrome P450, family 19, subfamily a, polypeptide 1): ISO from OMIM; ISO from CTD PMID:10566648; ISO from ClinVar PMID:25741868; 1 more

Disease: aromatase excess syndrome
A reproductive system disease characterized by increased extraglandular aromatization of steroids resulting in heterosexual precocity in males and isosexual precocity in females, and has material basis in autosomal dominant inheritance of fusion of the aromatase gene (CYP19A1) with various partners, brought about by translocations and resulting in gain of function of the CYP19A1 gene.
Identifier: DOID:0090122
Synonyms: AEXS; aromatase deficiency; familial gynecomastia; familial gynecomastia, due to increased aromatase activity; familial hyperestrogenism; female pseudohermaphroditism due to placental aromatase deficiency
Parent terms: is a gynecomastia; is a reproductive system disease; is a inherited metabolic disorder
